Organism: Homo sapiens
Source: PanglaoDB
Organ: Kidney
Germ layer: Mesoderm

Canonical markers (92):
ADAMTS13, ADCY1, ADM, AIF1L, AJUBA, ANGPTL2, ARHGAP24, BCAM, CCN2, CD2AP, CD80, CDH13, CDKN1C, CLIC5, COL4A3, COL4A4, COL4A5, CORO2B, CRB2, CTNNAL1, DACH1, DES, DOCK1, DOCK5, DPP4,
EFNB1, EHD4, EMC2, EMC7, EPB41L5, ETF1, FAT1, FOXC1, FOXC2, FOXD1, GOLIM4, GPRC5A, HSPB8, IQGAP2, ITGA3, ITGB5, KANK1, LAMA3, LAMB2, LCN2, LMX1B, LOXL2, LRRC49, LUC7L2, MAFB,
MAGI2, MAPT, MERTK, MET, MYO1D, MYO1E, MYOC, NEBL, NLRP3, NPHS1, NPHS2, NPR1, NPR3, OPTN, PARD3B, PLCE1, PLEKHH2, PLOD2, PODXL, PROS1, PTH1R, PTPRO, RAB3B, RHPN1, SEMA3E,
SEMA3G, SH2D4A, SLC2A4, SRGAP1, SULF1, SYNPO, TCF21, TDRD5, THSD7A, TNS2, TOB1, TRIB2, VEGFA, WSB2, WT1, ZBTB8A, ZFP91

Other markers (2):
ENPEP, ILDR2

Cell type: Podocytes
